# ATP biosynthetic process

Organism: Mus musculus
Source: Gene Ontology annotations
Aspect: biological process
Evidence codes: IBA biological aspect of ancestor; IEA electronic annotation; IMP mutant phenotype; ISO sequence orthology; ISS sequence or structural similarity; NAS non-traceable author statement

The chemical reactions and pathways resulting in the formation of ATP, adenosine 5'-triphosphate, a universally important coenzyme and enzyme regulator.

Genes annotated directly (14):
- Letmd1 (LETM1 domain containing 1): acts upstream of or within, IMP (occurs in mitochondrion) PMID:31980577
- Nudt2 (nudix hydrolase 2): involved in, IBA
- Atp5f1b (ATP synthase F1 subunit beta): involved in, IEA; ISO
- Slc25a13 (solute carrier family 25 (mitochondrial carrier, adenine nucleotide translocator), member 13): involved in, IEA; ISO
- Tgfb1 (transforming growth factor, beta 1): involved in, ISS; IEA; ISO
- Cox11 (cytochrome c oxidase assembly protein 11, copper chaperone): involved in, ISS; IEA; ISO
- Atp5f1a (ATP synthase F1 subunit alpha): involved in, IEA; ISO
- Ldhc (lactate dehydrogenase C): acts upstream of or within, IMP PMID:18367675
- Aldoa (aldolase A, fructose-bisphosphate): involved in, ISO
- Lipa (lipase A, lysosomal acid type): acts upstream of or within, IMP PMID:24287405
- Cox6b2 (cytochrome c oxidase subunit 6B2): acts upstream of or within, IMP (occurs in trophoblast cell) PMID:36250984
- Bcl2l13 (BCL2 like 13): acts upstream of or within, IMP (occurs in heart) PMID:39580803
- Ldhd (lactate dehydrogenase D): involved in, NAS PMID:12127981
- Fam3a (FAM3 metabolism regulating signaling molecule A): acts upstream of or within, IMP PMID:31944392

Further genes annotated to more specific terms (67):
Ndufb11, Ndufs7, Ndufa6, Ak3, Ndufa2, Atp5po, Ndufab1, Ndufb2, mt-Nd1, Ndufs4, Ndufb10, Ndufb4, Atp5me, Atp5mc3, Sdhb, Atp5mc2, Atp5pd, Ndufs3, Ndufb9, mt-Nd4l, Ndufb1, Ndufa3, Ndufa9, Ndufa5, Ndufb3,
Atp5mg, mt-Nd4, Sdhc, Atp5pf, Sdhd, Ndufa7, Atp5mf, Ndufv1, Ndufa11, Ndufb6, mt-Nd3, Ndufs1, Sdha, mt-Atp6, Atp5mc1, Ndufa8, Ndufc2, Ndufa12, Stoml2, Ndufa13, Ndufb7, Ndufs6, mt-Atp8, Ndufv3, Mims2,
Ndufa10, Ndufv2, Ndufb8, Atp5f1d, mt-Nd5, Ndufb5, Ndufs5, Ndufs8, Ndufc1, mt-Nd2, Atg5lrt, Ndufa1, Atp5f1e, Atp5f1c, Ndufs2, mt-Nd6, Atp5pb

Identifier: GO:0006754
Synonyms: ATP anabolism; ATP biosynthesis; ATP formation; ATP synthesis
Parent terms: is a nucleoside triphosphate biosynthetic process; is a purine ribonucleotide biosynthetic process; is a purine ribonucleoside triphosphate biosynthetic process; is a ATP metabolic process
Child terms with annotated genes: AMP phosphorylation (1); proton motive force-driven ATP synthesis (68)
